Organism: Homo sapiens
Source: Harmonizome dataset HMDB Metabolites of Enzymes
Set type: metabolite
Association: protein-metabolite associations by manual literature curation
Measurement: association by literature curation

Genes (34):
- PNLIPRP1 (pancreatic lipase related protein 1)
- PLB1 (phospholipase B1)
- PNPLA4 (patatin like domain 4, phospholipase and triacylglycerol lipase)
- CPT1B (carnitine palmitoyltransferase 1B)
- CEL (carboxyl ester lipase)
- LIPF (lipase F, gastric type)
- LIPE (lipase E, hormone sensitive type)
- MTTP (microsomal triglyceride transfer protein)
- MOGAT2 (monoacylglycerol O-acyltransferase 2)
- DGAT2 (diacylglycerol O-acyltransferase 2)
- APOB (apolipoprotein B)
- DGAT1 (diacylglycerol O-acyltransferase 1)
- APOA1 (apolipoprotein A1)
- MGLL (monoglyceride lipase)
- LIPA (lipase A, lysosomal acid type)
- PNLIPRP2 (pancreatic lipase related protein 2 (gene/pseudogene))
- CES1 (carboxylesterase 1)
- CETP (cholesteryl ester transfer protein)
- PNPLA3 (patatin like domain 3, 1-acylglycerol-3-phosphate O-acyltransferase)
- MOGAT1 (monoacylglycerol O-acyltransferase 1)
- PNLIP (pancreatic lipase)
- LIPG (lipase G, endothelial type)
- APOE (apolipoprotein E)
- APOA4 (apolipoprotein A4)
- APOC3 (apolipoprotein C3)
- APOA5 (apolipoprotein A5)
- LIPC (lipase C, hepatic type)
- CD36 (CD36 molecule (CD36 blood group))
- SLC27A1 (solute carrier family 27 member 1)
- CPT2 (carnitine palmitoyltransferase 2)
- LPL (lipoprotein lipase)
- MOGAT3 (monoacylglycerol O-acyltransferase 3)
- P4HB (prolyl 4-hydroxylase subunit beta)
- CPT1A (carnitine palmitoyltransferase 1A)

Gene list: TG(20:1(11Z)/22:5(4Z,7Z,10Z,13Z,16Z)/24:1(15Z))
Link: http://www.hmdb.ca/metabolites/HMDB50721
